ZFAND3 (Homo sapiens): relations recorded in MSigDB transcription factor motif sets

ZFAND3 has its expression controlled by EBF2; ELK1; GABPA; GABPB2; GTF3A; MAZ; NRF1; REL; REPIN1; SOX9; SP1; SPI1; STAT5A; STAT6; TFAP2A; TFAP2C; TFAP4.